Organism: Mus musculus
Source: Alliance of Genome Resources disease annotations
Further genes annotated only to more specific terms: 1381
Evidence codes: IEA electronic annotation

Associated genes (36):
- Cimip3 (ciliary microtubule inner protein 3): implicated via orthology, IEA based on CIMIP3 (Hsa)
- Col18a1 (collagen, type XVIII, alpha 1): implicated via orthology, IEA based on COL18A1 (Hsa)
- Col2a1 (collagen, type II, alpha 1): implicated via orthology, IEA based on COL2A1 (Hsa)
- Col5a2 (collagen, type V, alpha 2): implicated via orthology, IEA based on COL5A2 (Hsa)
- Ctns (cystinosis, nephropathic): implicated via orthology, IEA based on CTNS (Hsa)
- Eya1 (EYA transcriptional coactivator and phosphatase 1): implicated via orthology, IEA based on eya (Dme)
- Eya2 (EYA transcriptional coactivator and phosphatase 2): implicated via orthology, IEA based on eya (Dme)
- Eya3 (EYA transcriptional coactivator and phosphatase 3): implicated via orthology, IEA based on eya (Dme)
- Eya4 (EYA transcriptional coactivator and phosphatase 4): implicated via orthology, IEA based on eya (Dme)
- F2 (coagulation factor II): implicated via orthology, IEA based on F2 (Hsa)
- Fbxw11 (F-box and WD-40 domain protein 11): implicated via orthology, IEA based on FBXW11 (Hsa)
- Fgf2 (fibroblast growth factor 2): marker via orthology, IEA based on Fgf2 (Rno)
- Fgfr1 (fibroblast growth factor receptor 1): implicated via orthology, IEA based on FGFR1 (Hsa)
- Hk1 (hexokinase 1): implicated via orthology, IEA based on HK1 (Hsa)
- Il10 (interleukin 10): implicated via orthology, IEA based on Il10 (Rno)
- Il18 (interleukin 18): implicated via orthology, IEA based on IL18 (Hsa)
- Il1b (interleukin 1 beta): implicated via orthology, IEA based on IL1B (Hsa)
- Il1rn (interleukin 1 receptor antagonist): marker via orthology, IEA based on IL1RN (Hsa)
- Mmp19 (matrix metallopeptidase 19): implicated via orthology, IEA based on MMP19 (Hsa)
- Mthfr (methylenetetrahydrofolate reductase): implicated via orthology, IEA based on MTHFR (Hsa)
- Myrf (myelin regulatory factor): implicated via orthology, IEA based on myrf (Dre)
- Ndp: implicated via orthology, IEA based on NDP (Hsa)
- Neo1 (neogenin): marker via orthology, IEA based on Neo1 (Rno)
- Pax6 (paired box 6): implicated via orthology, IEA based on PAX6 (Hsa), Pax6 (Rno)
- Pparg (peroxisome proliferator activated receptor gamma): marker via orthology, IEA based on Pparg (Rno)
- Rbp4 (retinol binding protein 4, plasma): implicated via orthology, IEA based on RBP4 (Hsa)
- Rgma (repulsive guidance molecule family member A): marker via orthology, IEA based on Rgma (Rno)
- Rgs9 (regulator of G-protein signaling 9): implicated via orthology, IEA based on RGS9 (Hsa)
- Rp1l1 (retinitis pigmentosa 1 homolog like 1): implicated via orthology, IEA based on rp1l1a (Dre)
- Sox2 (SRY (sex determining region Y)-box 2): implicated via orthology, IEA based on SOX2 (Hsa)
- Stra6 (stimulated by retinoic acid gene 6): implicated via orthology, IEA based on STRA6 (Hsa)
- Timp3 (tissue inhibitor of metalloproteinase 3): implicated via orthology, IEA based on TIMP3 (Hsa)
- Tlr2 (toll-like receptor 2): marker via orthology, IEA based on TLR2 (Hsa)
- Tlr3 (toll-like receptor 3): marker via orthology, IEA based on TLR3 (Hsa)
- Tlr4 (toll-like receptor 4): marker via orthology, IEA based on TLR4 (Hsa)
- Tnf (tumor necrosis factor): marker via orthology, IEA based on TNF (Hsa)

Disease: eye disease
An eye and adnexa disease that is located in the eye.
Identifier: DOID:5614
Synonyms: eye diseases; eye disorder
Parent terms: is a sensory system disease
Child terms with annotated genes: Cogan syndrome (2); agenesis of corpus callosum, cardiac, ocular, and genital syndrome (1); corneal disease (117); leprosy (19); amblyopia (5); microphthalmia (44); lens disease (171); scleral disease (3); globe disease (4); ocular motility disease (76); visual pathway disease (46); lacrimal apparatus disease (83); blindness (50); Marfan syndrome (26); glaucoma (137); optic nerve disease (196); pupil disease (5); uveal disease (214); conjunctival disease (65); eyelid disease (76); retinal disease (609); ocular hypotension (1); fundus dystrophy (208); Vision Disorders (82); eye adnexa disease (88); Eye Manifestations (1); Ocular Neovascularization (8); Hereditary Eye Diseases (398); Eye Neoplasms (58); Eye Hemorrhage (1); Eye Infections (28); Eye Abnormalities (138); ocular hypertension (149); orbital disease (88); vitreous disease (19); toxocariasis (1); eye degenerative disease (354); refractive error (57)
